microRNA set: caspase complex (GO:0008303)
Species: Rattus norvegicus
Database: miEAA, GO Annotations indirect mature

microRNAs (1):
- rno-miR-133a-3p
